Disease: Agenesis of Corpus Callosum
Species: Rattus norvegicus
Database: Rat Genome Database disease ontology annotations
Description: Birth defect that results in a partial or complete absence of the CORPUS CALLOSUM. It may be isolated or a part of a syndrome (e.g., AICARDI'S SYNDROME; ACROCALLOSAL SYNDROME; ANDERMANN SYNDROME; and HOLOPROSENCEPHALY). Clinical manifestations include neuromotor skill impairment and INTELLECTUAL DISABILITY of variable severity.
Identifier: DOID:9001999
Synonyms: Absence of Corpus Callosum; Corpus Callosum Absence; Corpus Callosum Ageneses; Corpus Callosum Agenesis; Corpus Callosum Dysgenesis; Corpus Callosum Hypogenesis
Parent terms: is a Anatomical Pathological Conditions; is a Nervous System Malformations
Child terms with annotated genes: Vici syndrome (1); corpus callosum agenesis-intellectual disability-coloboma-micrognathia syndrome (1); neurodevelopmental disorder with dysmorphic facies and thin corpus callosum (1); spastic tetraplegia, thin corpus callosum, and progressive microcephaly (1); agenesis of corpus callosum, cardiac, ocular, and genital syndrome (1); agenesis of the corpus callosum with peripheral neuropathy (2); Donnai-Barrow syndrome (1); hereditary spastic paraplegia 11 (155); combined oxidative phosphorylation deficiency 2 (1); Temtamy syndrome (1); corpus callosum agenesis-abnormal genitalia syndrome (2); FG syndrome (3); holoprosencephaly (43); Aicardi syndrome (1); Chudley-Mccullough syndrome (2); Lissencephaly and Agenesis of Corpus Callosum (1); NEURODEVELOPMENTAL DISORDER WITH SEIZURES, SPASTICITY, AND COMPLETE OR PARTIAL AGENESIS OF THE CORPUS CALLOSUM (1); GLOBAL DEVELOPMENTAL DELAY, ABSENT OR HYPOPLASTIC CORPUS CALLOSUM, AND DYSMORPHIC FACIES (1); CORPUS CALLOSUM, AGENESIS OF, WITH FACIAL ANOMALIES AND CEREBELLAR ATAXIA (1); Partial Agenesis of Corpus Callosum (20); Braddock Carey Syndrome (1); NEURODEVELOPMENTAL DISORDER WITH EPILEPSY AND HYPOPLASIA OF THE CORPUS CALLOSUM (2); acrocallosal syndrome (4)
Evidence codes: ISO sequence orthology

Genes annotated directly (60):
- Actb (actin, beta): ISO from ClinVar PMID:25741868
- Arid1b (AT-rich interaction domain 1B): ISO from ClinVar PMID:17576681
- Arx (aristaless related homeobox): ISO from ClinVar PMID:25741868
- Auts2 (activator of transcription and developmental regulator AUTS2): ISO from ClinVar PMID:31474318
- Bmp2 (bone morphogenetic protein 2): ISO from ClinVar PMID:25741868
- Brd2 (bromodomain containing 2): ISO from ClinVar PMID:25741868
- Carm1 (coactivator-associated arginine methyltransferase 1): ISO from ClinVar PMID:25741868
- Cbs (cystathionine beta synthase): ISO from ClinVar PMID:10363126
- Cdh2 (cadherin 2): ISO from ClinVar PMID:25741868
- Clcn3 (Cl-/H+ antiporter 3): ISO from ClinVar PMID:25741868
- Col11a1 (collagen type XI alpha 1 chain): ISO from ClinVar PMID:25741868
- Col4a1 (collagen type IV alpha 1 chain): ISO from ClinVar PMID:16199547
- Crebbp (CREB binding lysine acetyltransferase): ISO from ClinVar PMID:12070251
- Dcc (DCC netrin 1 receptor): ISO from ClinVar PMID:21681106; ISO from CTD PMID:28250454
- Ddx11 (DEAD/H-box helicase 11): ISO from ClinVar PMID:25741868
- Ddx3x (DEAD-box helicase 3, X-linked): ISO from ClinVar PMID:22722829
- Deaf1 (DEAF1 transcription factor): ISO from ClinVar PMID:25741868
- Dhcr7 (7-dehydrocholesterol reductase): ISO from ClinVar PMID:10814720
- Ep300 (EP300 lysine acetyltransferase): ISO from ClinVar PMID:25741868
- Epg5 (ectopic P-granules 5 autophagy tethering factor): ISO from ClinVar PMID:25741868
- Ercc2 (ERCC excision repair 2, TFIIH core complex helicase subunit): ISO from ClinVar PMID:25741868
- Ercc6 (ERCC excision repair 6, chromatin remodeling factor): ISO from ClinVar PMID:18414213
- Fgfr2 (fibroblast growth factor receptor 2): ISO from ClinVar PMID:10067911
- Flna (filamin A): ISO from ClinVar PMID:25741868
- Foxg1 (forkhead box G1): ISO from ClinVar PMID:19564653
- Gabrg2 (gamma-aminobutyric acid type A receptor subunit gamma 2): ISO from ClinVar PMID:25741868
- Hcfc1 (host cell factor C1): ISO from ClinVar PMID:25741868
- Idh2 (isocitrate dehydrogenase (NADP(+)) 2): ISO from ClinVar PMID:20171147
- Ints6 (integrator complex subunit 6): ISO from ClinVar PMID:25741868
- Kansl1 (KAT8 regulatory NSL complex subunit 1): ISO from ClinVar PMID:20301783
- Kdm3b (lysine demethylase 3B): ISO from ClinVar PMID:25741868
- Kif7 (kinesin family member 7): ISO from ClinVar PMID:16199547
- Klhl7 (kelch-like family member 7): ISO from ClinVar PMID:25741868
- L1cam (L1 cell adhesion molecule): ISO from ClinVar PMID:10469653
- Lrp2 (LDL receptor related protein 2): ISO from ClinVar PMID:25741868
- Mef2c (myocyte enhancer factor 2C): ISO from ClinVar PMID:25741868
- Mid1 (midline 1): ISO from ClinVar PMID:25741868
- Nfia (nuclear factor I/A): ISO from ClinVar PMID:25741868
- Notch3 (notch receptor 3): ISO from ClinVar PMID:25741868
- Nusap1 (nucleolar and spindle associated protein 1): ISO from ClinVar PMID:25741868
- Otog (otogelin): ISO from ClinVar PMID:25741868
- Pdha1 (pyruvate dehydrogenase E1 subunit alpha 1): ISO from ClinVar PMID:21914562
- Pi4ka (phosphatidylinositol 4-kinase alpha): ISO from ClinVar PMID:25741868
- Ppa2 (inorganic pyrophosphatase 2): ISO from ClinVar PMID:24033266
- Ptch1 (patched 1): ISO from ClinVar PMID:11457640
- Pycr1 (pyrroline-5-carboxylate reductase 1): ISO from ClinVar PMID:19576563
- Ryr1 (ryanodine receptor 1): ISO from ClinVar PMID:25658027
- Setd2 (SET domain containing 2, histone lysine methyltransferase): ISO from ClinVar PMID:25741868
- Sin3a (SIN3 transcription regulator family member A): ISO from CTD PMID:27399968
- Slc12a6 (solute carrier family 12, member 6): ISO from ClinVar PMID:12368912
- Slc25a1 (solute carrier family 25 member 1): ISO from ClinVar PMID:23393310
- Smarca4 (SWI/SNF related BAF chromatin remodeling complex subunit ATPase 4): ISO from ClinVar PMID:25741868
- Smarcb1 (SWI/SNF related BAF chromatin remodeling complex subunit B1): ISO from ClinVar PMID:25741868
- Sptan1 (spectrin, alpha, non-erythrocytic 1): ISO from ClinVar PMID:25741868
- Tcf20 (transcription factor 20): ISO from ClinVar PMID:25741868
- Trappc12 (trafficking protein particle complex subunit 12): ISO from ClinVar PMID:25741868
- Tuba1a (tubulin, alpha 1A): ISO from ClinVar PMID:20466733
- Tubb2b (tubulin, beta 2B class IIb): ISO from ClinVar PMID:22591407
- Tubb3 (tubulin, beta 3 class III): ISO from ClinVar PMID:18414213
- Wdr81 (WD repeat domain 81): ISO from ClinVar PMID:25741868

Genes annotated directly: ISO from ClinVar (14):
- Arid1a (AT-rich interaction domain 1A)
- Arid2 (AT-rich interaction domain 2)
- Atad3a (ATPase family, AAA domain containing 3A)
- Borcs5 (BLOC-1 related complex subunit 5)
- Chmp1a (charged multivesicular body protein 1A)
- Clcn4 (Cl-/H+ antiporter 4)
- Ddx54 (DEAD-box helicase 54)
- Hivep2 (HIVEP zinc finger 2)
- Kdm5b (lysine demethylase 5B)
- Kmt2a (lysine methyltransferase 2A)
- Pak3 (p21 (RAC1) activated kinase 3)
- Shh (sonic hedgehog signaling molecule)
- Snf8 (SNF8 subunit of ESCRT-II)
- Tcf12 (transcription factor 12)

Further genes annotated to more specific terms (203):
Abca4, Actn2, Adar, Adcy5, Ago2, Als2, Ankle2, Arhgef9, Arsb, Atm, Atp13a2, Atp1a3, Atp7a, Atrx, Bdp1, Boc, Braf, Brca1, Cacna1a, Cacna1c, Cacna1s, Capn1, Cask, Cc2d2a, Ccdc88c,
Cdon, Cep290, Cep41, Chchd10, Chd3, Chd7, Cic, Clcn1, Cln6, Cnot1, Col2a1, Col5a1, Col6a2, Col6a3, Col9a3, Cox20, Cp, Creb1, Cripto, Csmd1, Ctcf, Ctnnb1, Cul4b, Dars2, Dcx,
Dhdds, Dhx30, Disp1, Dll1, Dmd, Dnm1, Dok7, Dync1h1, Echs1, Ehmt1, Elovl4, Ezh1, Fa2h, Fat4, Fga, Fgf8, Fgfr1, Foxh1, Frmd4a, Fus, Gabrb2, Gamt, Gars1, Gas1, Gbe1,
Gli2, Gls, Gnb1, Gpkow, Gpsm2, Grcc10, Grin1, Grin2b, Hectd4, Hfe, Hnrnpdl, Hspb1, Ifih1, Igbp1, Ighmbp2, Ino80, Kat6a, Kcnb1, Kcnc3, Kcnj2, Kdm5c, Kif15, Kif1a, Kif4a, Kirrel3,
Kmt2b, Kmt2d, Kmt2e, Lama1, Lama5, Lmna, Lnp1, Lnpk, Lrp5, Magel2, Matn4, Mboat7, Med12, Mfsd8, Mrps16, Mrps34, Msto1, mt-Atp6, mt-Co1, mt-Nd4, Mvk, Myh7, Myo7a, Naa15, Ndufaf6,
Nhs, Nodal, Nono, Nosip, Nptn, Nsd1, Nsd2, Nubpl, Nudt2, Nus1, Opa1, Pax5, Pgap1, Piezo2, Pign, Pkd2, Pla2g6, Plch1, Pmpcb, Polg, Polr3a, Pomt2, Prkce, Prrx1, Pten,
Ptpn11, Puf60, Rtn4ip1, Sacs, Samhd1, Satb2, Scn2a, Six3, Slc1a4, Slc34a3, Slc6a1, Slc6a3, Smg6, Snrnp200, Spast, Spg11, Spop, Sptb, Stag2, Stt3a, Stub1, Sufu, Supt16h, Taf1, Taf8,
Tbc1d24, Tbcd, Tbck, Tbr1, Tceal1, Tfg, Tgfb1, Tgif1, Thap1, Tmco1, Tomm70, Tp53bp2, Trappc10, Trmu, Trpv4, Ttn, Twsg1, Ubap1, Ube3a, Usp9x, Vps13a, Vps13d, Washc5, Yars1, Zeb2,
Zfp148, Zic1, Zic2
